# Acute myeloid leukemia with abnormal bone marrow eosinophils inv(16)(p13q22) or t(16;16)(p13;q22) ORPHA:98829

Organism: Homo sapiens
Source: Enrichr library Orphanet Augmented 2021
Set type: genes associated with a disease
Resource: http://www.orphadata.org/

Genes (104):
CD93, HCK, MNDA, GIMAP6, JAML, BIN2, CD48, RGS18, CD244, RASSF2, CCR2, TYROBP, ARHGAP9, BTK, AIF1, FLT3, SLA, CD4, ITGAL, RASAL3, P2RX1, LAPTM5, KIT, NCKAP1L, DOCK8,
PIK3CG, ENTPD1, DOCK2, CYTIP, PTPRC, GPR183, TRAF3IP3, PPP1R16B, PLXNC1, ARHGAP15, CD84, LST1, ATP8B4, LILRB2, RASGRP2, MYO1F, PIK3R5, IRF8, IGKC, PLCB2, EVI2B, CD300A, GAPT, CSF2RB, PAN3,
CTSG, AOAH, HCLS1, SPN, CYSLTR2, LCP2, CELF2, ARHGAP25, IRAK3, TAGAP, IL16, GIMAP8, P2RY14, IRAG2, MYO1G, WDFY4, ELMO1, IKZF1, PLEK, GIMAP5, TFEC, F13A1, NCF4, RNASE6, GAB3,
ARHGEF6, FGL2, CYBB, PECAM1, CBFB, PRKCB, CR1, MS4A6A, FLI1, FCER1A, MS4A7, LAIR1, SASH3, MYH11, ARHGAP30, IL10RA, SNX20, GMFG, CD53, SPI1, MPEG1, TASL, SAMSN1, CD69, PARVG,
ITGA4, CPA3, ADA2, RCSD1
